Disease: autosomal recessive limb-girdle muscular dystrophy type 2J
Species: Mus musculus
Database: Alliance of Genome Resources disease annotations
Description: An autosomal recessive limb-girdle muscular dystrophy that has material basis in homozygous mutation in the titin gene (TTN).
Identifier: DOID:0110283
Synonyms: LGMD2J; LGMDR10; muscular dystrophy, limb-girdle, autosomal recessive 10; muscular dystrophy, limb-girdle, type 2J
Parent terms: is a autosomal recessive limb-girdle muscular dystrophy
Evidence codes: IEA electronic annotation; TAS traceable author statement

Associated genes (1):
- Ttn (titin): implicated, TAS (Ttn<tm1.1Isrd>) PMID:20855473; TAS (Ttn<tm1Her>) PMID:12464612; TAS (Ttn<mdm>) PMID:11829483 | implicated via orthology, IEA based on TTN (Hsa)
